OTP (orthopedia homeobox)
Homo sapiens, ChEA3 tissue library, urinary

Content: genes co-expressed with the factor in samples of this tissue

Co-expressed genes (300):
CTD-2547L16.3, MDS2, PDCD6IPP2, ZNF716, OR8S1, CYP3A43, DMBX1, FGF22, RP5-859M6.1, AL353898.1, OR1AB1P, IBA57, C19orf47, RP13-198D9.4, AC111200.2, AOC2, ZNF90P3, GFI1B, AC074019.2, OPA3, RP11-266I3.1, ARSK, COG8, ABC7-42404400C24.1, CNBD2,
TSLIG3C, KCNJ14, XXBAC-BCX105G6.12, ICAM4, LRRC37A9P, SPACA9, LA16C-431H6.6, GMEB1, TBXA2R, MORN3, MSS51, COX6B2, MTND2P12, IZUMO1, CACNA1A, SAMD4B, SLC36A3, HNRNPA1P26, RP11-567M21.3, HMGB1P39, NUDT19, SPATA21, TSPAN10, PANO1, AMD1P4,
C17orf75, RP11-570L14.1, GNG4, FBXL18, RP13-130D24.1, PROSER3, IAPP, EPHA10, PSPN, PUS1, MILR1, IDO2, FLJ42102, DUSP28, RP1-303A1.1, STMND1, KIF18B, FBXO43, RP11-849F2.7, FCRL2, FAAP24, ZNF419, SPRED3, TERB1, ITGA2B,
TNFRSF9, IRGQ, PIGCP2, AC073551.1, IZUMO2, TTLL10, MPIG6B, ASB6, BPIFB5P, FRMPD3, EPN1, ANKRD54, KLHL26, AP1M1, CTRC, ZNF766, RBM23, TRAPPC5, ZNF382, HMGB1P8, TRPC5, CHRNA5, SNRPD1, HSPE1P10, MS4A4E,
ZDHHC24, LY6G5C, ZBTB3, DAND5, CA5A, TBC1D27P, FUT1, GPN2, AC009967.3, PCDHA10, CATSPERD, AP006285.1, AP006285.2, SLC5A5, ZBTB25, CTD-3105H18.14, ZNF101, DMC1, FCAR, C12orf43, IL40, AL360294.1, ABHD17AP3, TRIM65, PIP5KL1,
CHST12, TRIM73, RPS20P22, DNAJC5B, PLCXD1, KRT8P29, RP11-111F16.2, ZBTB8A, METTL2B, TMC1, PRXL2C, TMEM217, ARHGAP42P5, GPR12, SWSAP1, CRX, ZNF70, AC068044.1, PRR27, GEMIN6, TRIM41, TLCD2, CRCP, RP5-961K14.2, MTPAP,
DAPK2, TCEANC, NOA1, NDUFB4P8, ZNF829, PLD6, RPL30P11, RP11-444E17.6, E2F2, RPS18P13, TMEM192, DFFB, DBF4B, RP11-606M12.1, RPS12P28, ZNF483, C1orf167, NKAP, NOL9, DPPA2P2, FEM1A, RP11-286N22.8, SLC25A33, RP11-586D19.1, ARPIN,
RP11-229P13.2, MARCHF9, AC110926.4, NPAP1P3, DNAJC14, ARL5C, RPS6P20, TRUB2, KLK10, BCAS4, PTCD1, GCNA, ORAI2, ZNF599, STKLD1, RP11-648O15.1, MTND4P30, DNAH2, HSCB, CABP4, ACTMAP, COL20A1, NBR2, RUNDC1, RILPL1,
RP11-34P1.1, LINC02210, WDR31, RP11-791G16.2, KLHDC4, SPACA7, RP11-77H9.1, BEND2, PLA2G2C, CCDC38, TSSK1A, SYT5, FAM131A, RP1-296G17.3, AL354828.1, GTF2IP11, TP53TG5, DZANK1, RP11-347J14.4, RPP14, BRDT, ZNF445, PSMD9, ZIM3, PRDX3P2,
MYL10, PDILT, C2orf80, AC105339.1, EIF3EP2, CCDC163, NTAN1, ARMH2, ANKLE2, VTI1A, FRRS1L, COQ6, PCBD2, GCM1, APOBEC3A, DHODH, AC083899.1, DNAJC7, LY6G5B, NRDE2, HEATR9, GABPB2, ST3GAL2, PCDH11X, E2F3P2,
MRPL40, PMCHL1, TRIM72, ZNF713, ABCB9, CEP19, OR11M1P, EFCAB11, FUT2BP, P2RX5-TAX1BP3, SPRYD4, CFAP300, NME6, HINFP, ISLR2, AP5S1, AZU1, DRAXIN, ING5, ART3, AC005176.2, TAF8, CALHM1, ARHGEF39, CYB561A3,
AC010287.1, ZNF556, VN2R1P, PBOV1, GATD1, UMPS, TMEM239, NOTO, ITGB1BP2, ZNF136, NSRP1, IFT81, ADAM29, WNT8B, ZNF230, CDHR4, MED15P9, C5AR2, RP11-1016B18.1, ZNF584, RP11-820K3.3, RPL7L1, SLC19A4P, PNLIPP1, TSLIG1
